meiosis I cell cycle process
Aspergillus nidulans FGSC A4, Gene Ontology annotations

A process that contributes to the first meiotic division. The first meiotic division is the reductive division resulting in the separation of homologous chromosome pairs.

Identifier: GO:0061982
Synonyms: first meiotic cell division
Parent terms: is a meiotic cell cycle process
Child terms with annotated genes: meiotic DNA recombinase assembly (1); meiotic strand invasion (2); meiotic mismatch repair (2); resolution of meiotic recombination intermediates (9); meiosis I (28); meiotic DNA double-strand break formation (3)
Aspect: biological process
Evidence codes: IEA electronic annotation

Genes annotated directly: involved in, IEA (4):
ANIA_01564, ANIA_06728, ANIA_10145, ANIA_00126

Further genes annotated to more specific terms (29):
- ANIA_00556 (MRX complex nuclease subunit)
- skpA (SCF ubiquitin ligase subunit skpA)
- ANIA_03451 (condensin subunit YCS4)
- ANIA_08713 (ssDNA endodeoxyribonuclease RAD1)
- ANIA_05815 (aurora family serine/threonine-protein kinase)
- ANIA_06878 (uncharacterized protein)
- ANIA_08259 (putative meiosis-specific topoisomerase Spo11)
- ANIA_03446 (putative TBP interacting domain protein)
- ANIA_05516 (putative meiosis specific protein Hop1)
- ANIA_05406 (DNA topoisomerase 2)
- ANIA_00598 (CENP-S family protein)
- ANIA_01928 (uncharacterized protein)
- ANIA_00855 (DEAD/DEAH box helicase)
- ANIA_01545 (protein phosphatase 2A regulatory subunit CDC55)
- ANIA_04085 (protein phosphatase 2A structural subunit TPD3)
- ANIA_06316 (ATP-binding mismatch repair protein PMS1)
- ANIA_10677 (DNA-dependent ATPase RAD54)
- ANIA_02973 (DEAD/DEAH box helicase)
- ANIA_01237 (recombinase RAD51)
- ANIA_09092 (uncharacterized protein)
- ANIA_04752 (uncharacterized protein)
- ANIA_01708 (mismatch repair ATPase MSH6)
- mus81
- ANIA_01843 (putative GAJ protein)
- ANIA_00957 (uncharacterized protein)
- ANIA_05514 (putative DEAD/DEAH box DNA helicase (Mer3))
- ANIA_03450 (serine/threonine protein kinase CDC7)
- ANIA_00162 (KilA-N domain-containing protein)
- ANIA_03619 (MRX complex DNA-binding subunit)
